GO term: cellular response to oxygen-containing compound
Species: Xenopus tropicalis
Database: Gene Ontology annotations
Description: Any process that results in a change in state or activity of a cell (in terms of movement, secretion, enzyme production, gene expression, etc.) as a result of an oxygen-containing compound stimulus.
Identifier: GO:1901701
Synonyms: cellular response to oxygen molecular entity
Parent terms: is a cellular response to chemical stimulus; is a response to oxygen-containing compound
Child terms with annotated genes: cellular response to reactive oxygen species (8); cellular response to sterol (2); cellular response to methionine (1); cellular response to lipopolysaccharide (21); cellular response to muramyl dipeptide (1); cellular response to L-leucine (3); cellular response to retinoic acid (7); cellular response to cAMP (5); cellular response to carbohydrate stimulus (9); cellular response to peptide hormone stimulus (67); cellular response to estradiol stimulus (5); cellular response to fatty acid (4); cellular response to catecholamine stimulus (17); cellular response to alcohol (2); cellular response to aldehyde (9); cellular response to ketone (9); cellular response to bile acid (1); cellular response to L-arginine (2); cellular response to arsenite ion (1); cellular response to acetylcholine (32)
Aspect: biological process
Evidence codes: IEA electronic annotation

Genes annotated directly: acts upstream of or within, IEA (7):
- abl1 (ABL proto-oncogene 1, non-receptor tyrosine kinase)
- agtr1 (angiotensin II receptor type 1)
- atm (ATM serine/threonine kinase)
- dnajc27 (DnaJ heat shock protein family (Hsp40) member C27)
- kat5 (K(lysine) acetyltransferase 5)
- plat (plasminogen activator, tissue)
- plg (plasminogen)

Further genes annotated to more specific terms (191):
castor1, tbc1d4, usf1, chrnb1, htr2b, hhla2, brinp2, hrh4.e1, hrh4.d1, sesn2, gna15, crtc3, insrr, chrm1, chrna4, pnkd, prdx2, tnip3, sesn3, pik3r2, stat3, ptprn2, chrna6, slc39a14, gh2,
LOC108644815, postn, irs4, chrna5, prdx1, grb2, gnaq, pck2, ripk2, stxbp4, castor2, rarb, hrh4.f7, LOC101732933, chrm3, shpk, pdcd1lg2, sstr1, gna11, chrm2, sod3, lpin2, appl1, akr1a1, acod1lb,
nr4a3, tbx1, rara, sod1, gsk3a, cyp27a1.3, il17d, rgs9, il1b, insig1, tnip2, romo1, pdpk1, gper1, dennd4c, cyp24a1, jak3, cyp27a1, bglap, chrne, cyp27c1, brinp3, irs2, socs7, chrng,
LOC116411746, chrnb2, htr2a, LOC101731070, trarg1, insr, crtc2, grb10, chrna1, lpin1, stat5b, pik3r1, LOC116411748, hrh4.g1, drd4, poc1b, LOC105946938, prmt1, gnao1, rps6kb1, gna14, htr2c, traf6, oser1, igf1r,
ptger4, stra8, LOC116407844, nr1h4, chrnb4, LOC101731191, ptprn, ripply3, zng1a, selenot, acod1la, aldh2, cyp11a1, gsk3b, hrh4.f1, rap1b, insig2, chrm5, cd80, adh4, c2cd5, cav2, irs1, chrnb3, mtcl2,
ptger2, lpin3, LOC116411747, adh5, gatd1, vcp, bcar3, grb14, nrip1, pik3r3, pabpn1, jak1, drd2, LOC100489320, ffar2, nr4a1, gnal, hrh4.f5, hrh4.f6, LOC116411749, syap1, ccs, hrh4.f2, acod1, drd5,
hrh4.g3, crtc1, brinp1, rela, drd1, hagh, stat3.2, stat6, pdk4, ffar3, jak2, adprs, pklr, LOC100498409, pck1, agt, agtrap, chrnd, rap1a, chrm4, LOC100490372, tyk2, rarg, tnip1, esd,
LOC108645141, LOC101733212, cd86, LOC100496873, foxo1, sesn1, sstr2, LOC116409470, haghl, esr2, LOC100496967, tesc, foxc2, pkm, gnb5, cyp7a1
